activin receptor complex (GO:0048179)
Danio rerio, FishEnrichr library GO Cellular Component 2018

Set type: genes annotated to a Gene Ontology cellular component

Genes (12):
- acvr1ba (activin A receptor type 1Ba)
- acvr1bb (activin A receptor type 1Bb)
- acvr1l (activin A receptor, type 1 like)
- acvr2aa (activin A receptor type 2Aa)
- acvr2ab (activin A receptor type 2Ab)
- acvr2ba (activin A receptor type 2Ba)
- acvrl1 (activin A receptor like type 1)
- LOC100331938
- si:dkey-101k6
- tgfbr1a (transforming growth factor, beta receptor 1 a)
- tgfbr1b (transforming growth factor, beta receptor 1 b)
- tgfbr2b (transforming growth factor beta receptor 2b)
